GO term: L-tryptophan transmembrane transporter activity
Species: Mus musculus
Database: Gene Ontology annotations
Description: Enables the transfer of L-tryptophan from one side of a membrane to the other. Tryptophan is 2-amino-3-(1H-indol-3-yl)propanoic acid.
Identifier: GO:0015196
Synonyms: L-tryptophan permease activity
Parent terms: is a aromatic amino acid transmembrane transporter activity; is a L-amino acid transmembrane transporter activity
Aspect: molecular function
Evidence codes: IDA direct assay; IEA electronic annotation; IMP mutant phenotype; ISO sequence orthology; ISS sequence or structural similarity

Genes annotated directly (3):
- Slc7a5 (solute carrier family 7 (cationic amino acid transporter, y+ system), member 5): enables, IMP (part of L-tryptophan transmembrane transport; occurs in plasma membrane) PMID:25450809; ISS; IEA; ISO
- Slc36a4 (solute carrier family 36 (proton/amino acid symporter), member 4): enables, ISO
- Slc16a10 (solute carrier family 16 (monocarboxylic acid transporters), member 10): enables, IDA PMID:16245314; ISO; IEA
